DNA/RNA helicase activity
Canis lupus familiaris, Gene Ontology annotations

Unwinding of a DNA/RNA duplex, i.e. a double helix in which a strand of DNA pairs with a complementary strand of RNA, driven by ATP hydrolysis.

Identifier: GO:0033677
Synonyms: ATP-dependent DNA/RNA helicase activity
Parent terms: is a helicase activity; is a ATP-dependent activity, acting on DNA; is a ATP-dependent activity, acting on RNA; is a catalytic activity, acting on RNA
Child terms with annotated genes: 5'-3' DNA/RNA helicase activity (3); 3'-5' DNA/RNA helicase activity (1)
Aspect: molecular function
Evidence codes: IEA electronic annotation

Genes annotated directly (3):
- SETX (senataxin): enables, IEA
- DDX1 (DEAD-box helicase 1): enables, IEA
- RAD54L2 (RAD54 like 2): enables, IEA

Further genes annotated to more specific terms (3):
- UPF1 (UPF1 RNA helicase and ATPase)
- PIF1 (PIF1 5'-to-3' DNA helicase)
- DHX9 (DExH-box helicase 9)
